Organism: Homo sapiens
Source: miEAA, NPInter mature

microRNAs (1):
hsa-miR-22-3p

microRNA set: RPS20P33
